Organism: Homo sapiens
Source: Harmonizome dataset COMPARTMENTS Text-mining Protein Localization Evidence Scores
Set type: cellular component
Association: protein-cellular component associations from automated text-mining of biomedical literature
Measurement: association by text-mining

Genes (97):
MUC2 MUC5B TFF3 MUC3A MUC6 TFF2 MUC4 FCGBP TFF1 MUC17 MUC1 ZG16 GCNT3 A4GNT ANGPT4 MUC13 CD79A RETNLB ADAM29 CHST4 REG3G ADSL MUC20 TLR5 IGF2-AS
AGR2 MMD2 SPINK1 C1GALT1 ARPC1A MUC16 GAST MUC12 LTF NLRP6 HRH2 DMBT1 BEST2 AVPR1B B3GALNT1 SLC26A9 IL10 OLFM4 SPDEF AS3MT SLC9A3 KLF4 IL4I1 ITGAE DUOXA2
TSPAN8 MUC7 LYZ BTAF1 HACD3 TCN1 CFTR ALB MMD DUOXA1 PEG3 TLR4 RETN PRSS21 CAMP KLK6 REEP5 IL6 GP2 DCLK1 SLC26A3 NOL3 GCNT4 HMGN2 TAB1
FGF7 CCL7 KERA NMS LONP1 TNFAIP3 INS TNF MPO SAA2 FTL CILK1 FTH1 KLK1 ABO SERPINA2 CFB ATP12A ATP4A EXOC2 CEACAM6 CLCA1

Gene set: mucus layer
An extracellular region part that consists of a protective layer of mucus secreted by epithelial cells lining tubular organs of the body such as the colon or secreted into fluids such as saliva. Mucus is a viscous slimy secretion consisting of mucins (i.e. highly glycosylated mucin proteins) and various inorganic salts dissolved in water, with suspended epithelial cells and leukocytes. (Gene Ontology, GO_0070701)
